transcription regulatory region sequence-specific DNA binding (GO:0000976)
Saccharomyces cerevisiae, YeastEnrichr library GO Molecular Function 2018

Set type: genes annotated to a Gene Ontology molecular function

Genes (24):
- FKH2 (forkhead family transcription factor FKH2)
- MET31 (Met31p)
- MAC1 (Mac1p)
- CRZ1 (DNA-binding transcription factor CRZ1)
- YHP1 (Yhp1p)
- ASH1 (DNA-binding transcription repressor ASH1)
- ZAP1 (Zap1p)
- GSM1 (Zn(II)2Cys6 transcription factor GSM1)
- VHR1 (Vhr1p)
- FAP1 (Fap1p)
- YOX1 (Yox1p)
- SWI5 (DNA-binding transcription factor SWI5)
- ACE2 (DNA-binding transcription factor ACE2)
- RAP1 (DNA-binding transcription factor RAP1)
- RDS2 (gluconeogenesis transcription factor RDS2)
- ROX1 (Rox1p)
- MCM1 (transcription factor MCM1)
- ERT1 (Ert1p)
- MSN4 (stress-responsive transcriptional activator MSN4)
- ARG80 (Arg80p)
- AFT1 (DNA-binding transcription factor AFT1)
- PHO4 (phosphate-sensing transcription factor PHO4)
- MSN2 (stress-responsive transcriptional activator MSN2)
- MET32 (Met32p)
